# abnormal hair cuticle

Organism: Mus musculus
Source: Mouse Genome Informatics, Mammalian Phenotype annotations of single-gene genotypes

anomalies in the thin, smooth and glossy outer protective cell layer of hair shaft

Genes whose perturbation gives this phenotype (17):
- Acer1 (alkaline ceramidase 1): Acer1<tm1a(EUCOMM)Wtsi>/Acer1<tm1a(EUCOMM)Wtsi> PMID:27126290
- Cchcr1 (coiled-coil alpha-helical rod protein 1): Cchcr1<em1Aoka>/Cchcr1<em1Aoka> PMID:32580135; Cchcr1<em1Aoka>/Cchcr1<+> PMID:32580135
- Sp6 (trans-acting transcription factor 6): Sp6<tm1.1Ibmm>/Sp6<tm1.1Ibmm> PMID:18297738
- Sox21 (SRY (sex determining region Y)-box 21): Sox21<tm1.1Ysa>/Sox21<tm1.1Ysa> PMID:19470461
- Sgk3 (serum/glucocorticoid regulated kinase 3): Sgk3<fz-ica>/Sgk3<fz-ica> PMID:16026577; Sgk3<tm1Okad>/Sgk3<tm1Okad> PMID:16103225
- Pkp3 (plakophilin 3): Pkp3<tm1.1Fvr>/Pkp3<tm1.1Fvr> PMID:18079750
- Tmem79 (transmembrane protein 79): Tmem79<ma>/Tmem79<ma>
- Krt75 (keratin 75): Krt75<tm1Der>/Krt75<tm1Der> PMID:17851587
- Gata3 (GATA binding protein 3): Gata3<jal>/Gata3<jal> PMID:10439272
- Ttc7 (tetratricopeptide repeat domain 7): Ttc7<fsn>/Ttc7<fsn> PMID:7650236
- Flg (filaggrin): Flg<ft>/Flg<ft> PMID:24084074
- Gsdma3 (gasdermin A3): Gsdma3<Ae>/Gsdma3<+> PMID:20977888
- Hoxc13 (homeobox C13): Hoxc13<N>/Hoxc13<+>
- Foxn1 (forkhead box N1): Foxn1<nu>/Foxn1<nu> PMID:2288204
- Tgm3 (transglutaminase 3, E polypeptide): Tgm3<tm1Sjo>/Tgm3<tm1Sjo> PMID:22496784
- Liph (lipase H): Liph<tm1Aoki>/Liph<tm1Aoki> PMID:21857648
- Ercc2 (excision repair cross-complementing rodent repair deficiency, complementation group 2): Ercc2<tm1Jhjh>/Ercc2<tm2(ERCC2)Jhjh> PMID:9651581

Identifier: MP:0003810
Parent terms: is a abnormal hair shaft morphology
